microRNA set: supraspliceosomal complex (GO:0044530)
Species: Homo sapiens
Database: miEAA, GO Annotations indirect mature

microRNAs (64):
- hsa-miR-548ah-5p
- hsa-miR-423-3p
- hsa-miR-6779-5p
- hsa-miR-30b-3p
- hsa-miR-93-5p
- hsa-miR-130b-3p
- hsa-miR-526b-3p
- hsa-miR-519c-3p
- hsa-miR-5580-5p
- hsa-miR-149-3p
- hsa-miR-6871-5p
- hsa-miR-17-5p
- hsa-miR-6883-5p
- hsa-miR-5000-5p
- hsa-miR-3652
- hsa-miR-3605-5p
- hsa-miR-1324
- hsa-miR-4430
- hsa-miR-181b-5p
- hsa-miR-106a-5p
- hsa-miR-6780a-5p
- hsa-miR-4794
- hsa-miR-432-5p
- hsa-miR-4796-3p
- hsa-miR-186-5p
- hsa-miR-3689b-3p
- hsa-miR-4722-5p
- hsa-miR-3689a-3p
- hsa-miR-519b-3p
- hsa-miR-20b-5p
- hsa-miR-561-5p
- hsa-miR-4505
- hsa-miR-889-5p
- hsa-miR-196a-5p
- hsa-miR-519a-3p
- hsa-miR-197-3p
- hsa-miR-3609
- hsa-miR-4728-5p
- hsa-miR-27a-3p
- hsa-miR-106b-5p
- hsa-miR-449b-3p
- hsa-miR-6842-3p
- hsa-miR-2392
- hsa-miR-27b-3p
- hsa-miR-873-5p
- hsa-miR-664a-5p
- hsa-miR-1286
- hsa-miR-519d-3p
- hsa-miR-3689c
- hsa-miR-20a-5p
- hsa-miR-6894-5p
- hsa-miR-1226-3p
- hsa-miR-4272
- hsa-miR-6799-5p
- hsa-miR-483-3p
- hsa-miR-1-3p
- hsa-miR-484
- hsa-miR-6785-5p
- hsa-miR-5787
- hsa-miR-7106-5p
- hsa-miR-1273h-5p
- hsa-miR-126-3p
- hsa-miR-4635
- hsa-miR-625-5p
